abolished transcription from CRE promoter
Schizosaccharomyces pombe, PomBase single-locus phenotype annotations

A cellular process phenotype observed in the vegetative growth phase of the life cycle in which transcription from a promoter that contains one or more CRE elements does not occur.

Identifier: FYPO:0005497
Synonyms: abolished transcription from CRE promoter during vegetative growth; transcription from CRE promoter abolished
Parent terms: is a abolished transcription from RNA polymerase II promoter; is a decreased transcription from CRE promoter
Child terms with annotated genes: abolished transcription from CRE promoter during cellular response to miconazole (1)

Genes whose perturbation gives this phenotype (1):
- atf1 (Atf-CREB family transcription factor Atf1): atf1delta (deletion, reporter gene assay) PMID:26108447
